Set: morphogenesis of an epithelium (GO:0002009)
Species: Caenorhabditis elegans
Database: WormEnrichr library GO Biological Process AutoRIF
Set type: genes linked to the term through PubMed papers that mention both

Genes (160):
bcc-1, unc-95, ced-10, smo-1, vab-9, zyg-11, pxn-2, ajm-1, mlt-2, abi-1, mec-8, spe-5, daf-2, erm-1, rdy-2, aptf-4, zmp-1, max-2, elt-2, ipp-5, egl-46, ptp-3, him-4, mlt-4, unc-94,
let-502, tbx-2, bli-1, srap-1, cdc-73, egl-20, bar-1, egl-5, pha-4, gex-3, sax-3, cdc-42, vab-19, ten-1, smp-1, unc-34, plx-1, lin-3, gld-1, toca-1, mig-17, egl-43, peel-1, rol-3, pod-2,
vab-1, cyk-4, end-1, rhgf-2, itr-1, lin-10, leo-1, sid-3, fem-3, epi-1, vab-2, dex-1, wsp-1, dlg-1, unc-40, unc-52, unc-3, tbx-37, mua-6, toca-2, rga-2, mab-20, che-14, nas-37, sax-7,
dig-1, egl-15, ifb-1, fos-1, elt-7, let-413, hmr-1, dyn-1, wve-1, trd-1, vha-5, unc-6, lin-26, aptf-2, spon-1, gex-2, pxn-1, ulp-1, zen-4, pak-1, suro-1, nekl-3, ani-1, slt-1, zig-4,
vab-23, dre-1, daf-16, vang-1, blmp-1, ctr-9, fasn-1, tbx-38, rho-1, col-19, dpy-19, plc-3, unc-119, mab-5, frk-1, lin-12, zeel-1, sma-1, rol-6, fem-2, smp-2, cima-1, fbn-1, noca-1, vab-10,
par-3, lin-42, mel-11, cdh-3, lig-4, plx-2, elt-6, elt-1, hmp-2, pafo-1, dpy-18, ulp-2, vab-3, lin-44, rtfo-1, sfa-1, bus-8, elt-3, mlt-3, sym-4, glr-1, ifa-3, nhr-25, tra-2, egl-8,
sym-3, unc-73, lin-22, vha-12, pag-3, hmp-1, sdn-1, tbx-35, soap-1, nekl-2
